MDA-MB-157
Homo sapiens, Enrichr library DepMap CRISPR GeneDependency CellLines 2023

Set type: genes whose CRISPR knockout reduces the fitness of a cancer cell line
Resource: https://depmap.org/

Genes (218):
PXN, SCYL1, CHD8, DYRK1A, AMY2A, RAB7A, SSBP3, SLC2A1, HSF1, RFK, ASF1B, CDC25A, LST1, OR7G2, CLDN19, INTS15, TROAP, ZC3H13, SAP130, SLC39A10, H3-4, CIRSR, STAG2, DPY30, NCKAP1,
AAAS, PC, HAO2, KMT2D, SLC7A5, ALG10B, UFM1, PLEKHM1, PNKP, ZFX, SMIM3, NUTM2A, GPIHBP1, PSTK, HNRNPA1L2, RASA4, ZNF593, MED7, AHCYL1, LGALS9, AKIRIN1, CCDC6, UBB, CDCA3, CTDNEP1,
RHOA, ATP1B3, MT1F, SLC4A7, NUP58, ARMC10, EXTL2, AQP7, IER3IP1, RGPD4, UFL1, SLC3A2, CHTF8, POLR1D, ZNF638, CTAGE9, EEFSEC, UBR5, NME2, TLN1, TOX4, WWTR1, ZNF468, LMNA, ROGDI,
JAZF1, EXT1, UBA5, OR6C6, KRTAP5-3, FBXO42, YIPF3, EIF5B, CCNE1, FBLIM1, VCPIP1, ARF1, CDC25B, YAP1, VCL, INHBE, FZR1, DMXL2, DDA1, NMNAT1, FRG2C, TMEM167A, OR1E2, ITGB5, VPS4A,
FPGS, CUL2, AGAP9, RAB10, PTK2, PRRC2A, HAPSTR1, PCM1, VPS16, ELMO2, ILK, OR4D9, BAP1, BBLN, IDH3A, TSPYL5, RNF40, TSC22D2, LSM12, DIAPH3, PDGFRB, OR4C46, XYLT2, IPPK, VTI1B,
PIK3R4, ZEB2, PBRM1, KIFC1, RBSN, THOC6, THRAP3, STRIP1, MBTD1, ARID2, KATNB1, MARCHF5, DIDO1, KRT33A, NXT1, BRMS1, NCOA4, NSRP1, UBE2V1, RHPN1, C9orf78, PDCL, VDAC2, BRD7, TM2D2,
VPS36, NUP35, VPS52, GJA3, POC1A, ZC3H4, LRRC37A2, KPNA2, KNTC1, PNISR, SFTA2, COMMD3, BCAR1, COXFA4, NAMPT, OR2T29, ZNF217, RBM12, RANBP1, GLRX3, H2BC26, PYM1, MAP1LC3B, ITGAV, BRD2,
LCE1B, ASH2L, GNA13, RFC1, EAF1, MAEA, WAC, NFATC2IP, YME1L1, CA5A, CSH2, RBM33, VOPP1, LIN54, PKN2, KRT18, ESCO2, CBX1, ITGB1, EXOC8, EXT2, FGFR1, TBC1D28, LIG1, ARPC2,
RAB1A, LEMD2, HAPLN2, MED10, CASC3, CWC25, MON2, TMX2, RBM10, EP300, POGZ, RIC8A, ASPM, FOXM1, PRDX2, ARHGAP11A, LARP7, FERMT2
